Gene set: fbxo11
Organism: Homo sapiens
Source: Harmonizome dataset GeneRIF Biological Term Annotations
Set type: biological term
Association: gene-biological term associations from literature-supported statements describing functions of genes
Measurement: association by literature curation
F-box protein 11. This gene encodes a member of the F-box protein family which is characterized by an approximately 40 amino acid motif, the F-box. The F-box proteins constitute one of the four subunits of ubiquitin protein ligase complex called SCFs (SKP1-cullin-F-box), which function in phosphorylation-dependent ubiquitination. The F-box proteins are divided into 3 classes: Fbws containing WD-40 domains, Fbls containing leucine-rich repeats, and Fbxs containing either different protein-protein interaction modules or no recognizable motifs. The protein encoded by this gene belongs to the Fbxs class. It can function as an arginine methyltransferase that symmetrically dimethylates arginine residues, and it acts as an adaptor protein to mediate the neddylation of p53, which leads to the suppression of p53 function. This gene is known to be down-regulated in melanocytes from patients with vitiligo, a skin disorder that results in depigmentation. Polymorphisms in this gene are associated with chronic otitis media with effusion and recurrent otitis media (COME/ROM), a hearing loss disorder, and the knockout of the homologous mouse gene results in the deaf mouse mutant Jeff (Jf), a single gene model of otitis media. Alternatively spliced transcript variants encoding distinct isoforms have been identified for this gene. [provided by RefSeq, Jun 2010] (NCBI Entrez Gene Database, 80204)

Genes (12):
NEDD8, CBFA2T3, FAT4, BCL6, CREBBP, USH2A, TP53, FBXO11, PLA2G4D, TRRAP, DTL, AMOTL1
